# endocytic vesicle (GO:0030139)

Organism: Danio rerio
Source: FishEnrichr library GO Cellular Component 2018
Set type: genes annotated to a Gene Ontology cellular component

Genes (33):
- arf6a (ARF GTPase 6a)
- cltca (clathrin, heavy chain a (Hc))
- cltcb (clathrin, heavy chain b (Hc))
- cltcl1 (clathrin heavy chain like 1)
- fcho1 (FCH and mu domain containing endocytic adaptor 1)
- fcho2 (FCH and mu domain containing endocytic adaptor 2)
- flot2a (flotillin 2a)
- heatr5a (HEAT repeat containing 5a)
- heatr5b (HEAT repeat containing 5B)
- igf2r (insulin like growth factor 2 receptor)
- inpp5f (inositol polyphosphate-5-phosphatase F)
- mib1 (MIB E3 ubiquitin protein ligase 1)
- rab11fip3 (RAB11 family interacting protein 3 (class II))
- rab11fip4a (RAB11 family interacting protein 4 (class II) a)
- rab11fip4b (RAB11 family interacting protein 4 (class II) b)
- rab13 (RAB13, member RAS oncogene family)
- rab14 (RAB14, member RAS oncogene family)
- rab14l (RAB14, member RAS oncogene family, like)
- rab20 (RAB20, member RAS oncogene family)
- rab24 (RAB24, member RAS oncogene family)
- rab5aa (RAB5A, member RAS oncogene family, a)
- rab5ab (RAB5A, member RAS oncogene family, b)
- rab5b (RAB5B, member RAS oncogene family)
- rab5c (RAB5C, member RAS oncogene family)
- rab7a (RAB7a, member RAS oncogene family)
- rab7b (RAB7b, member RAS oncogene family)
- rab9a (RAB9A, member RAS oncogene family)
- rab9b (RAB9B, member RAS oncogene family)
- sgip1a (SH3GL interacting endocytic adaptor 1a)
- sgip1b (SH3GL interacting endocytic adaptor 1b)
- si:dkey-13a21
- srgap2 (SLIT-ROBO Rho GTPase activating protein 2)
- zgc:100918 (zgc:100918)
